Transcription factor: RELB (RELB proto-oncogene, NF-kB subunit)
Species: Homo sapiens
Database: ChEA3 tissue library, liver
Content: genes co-expressed with the factor in samples of this tissue

Co-expressed genes (300):
NFKB2, RHBDF2, NFKBIE, TNIP2, TICAM1, SBNO2, MAP1S, ICAM1, RELA, SHKBP1, MED15, TRABD, SF3A2, DENND3, SH2B2, DEDD2, ZNF574, FBXO46, TGFB1, ZYX, PFDN2, IL4I1, RPS16, SSBP4, RNH1,
CORO1B, PML, PLAUR, ARHGAP4, TRIM47, TWF2, HSF1, KLF16, ZNF296, RTP5, UBALD2, GRAMD1A, ZC3H12A, CCDC9, PRKD2, FAM131A, NFKBID, NINJ1, SF3B4, ELL, SNRPD2, TYMP, RRP12, RHOG, HSPB1,
SAMD4B, POLR1G, APBA3, PLK3, KIF21B, ERCC1, HGS, SART1, UBA52, ASTL, MED26, RPS26, ZBTB17, RPS15, CTD-2192J16.22, RPLP2, PPP1R18, SIRT6, RPL36, DGKZ, MAGEB1, NFKBIB, ICOSLG, MZB1, EHBP1L1,
ZSWIM4, ZNF628, ARHGDIA, CTAG2, MED25, RFX1, STX10, LCN1, BRAT1, STRN4, ABHD17A, SLC2A6, FAM89B, CDC37, ARHGAP27, TLNRD1, PLEKHM2, ALDH16A1, IGHV3-33, JAK3, IGLC2, DTX2, IGLC1, RBM42, IGKV2-28,
IGHG4, TAP1, MAF1, NR1H2, TNFAIP3, MEF2D, MAGEB2, BOP1, PYCARD, CCDC61, ITPRIP, AP5Z1, TNK2, GPAT2, AGAP2, TAMALIN, RPL36A, ZNF580, CIC, POU2AF1, DHX34, SLC52A2, PTPRE, GMIP, GMEB2,
RELT, IGHG1, IGHV3-41, PAK4, DCAF15, FMNL1, UBL7, DMWD, CTC-339O9.2, TMEM115, IGKC, YJU2, WDR18, KCNG2, B3GAT3, KDM6B, CYBC1, PPP1R37, IGLV3-21, PRDM8, FBRS, RPS28, RNF44, IFI30, ZNF598,
CCDC97, NCF1C, GNB1L, EIF3G, MAP3K10, BOLA2B, PNMA5, NFKBIL1, SH3TC1, UNC93B1, VASP, ZC3H12D, C19orf47, TBL3, IGHV3-30, IGLV2-11, SMG9, PDCD1, USP36, MAP3K11, FBXL14, KCNH4, INAFM1, LSM7, IGHV1-2,
C1orf159, SEMA4A, EGLN2, XAB2, TNIP1, LRWD1, UPP1, GOLGA6L16P, AGAP3, SGTA, TLR9, CEBPB, DOT1L, RNF19B, WHRN, CT55, YDJC, MICAL1, TMUB1, OR2I1, ZNF687, CH17-224D4.2, PWWP2B, AP5B1, ZFPL1,
ZNF335, ADAMTS4, OPA3, TRMT61A, MYO9B, ZNF865, RTEL1-TNFRSF6B, RABEP2, IRF2BP1, RIPK2, PFKFB3, LTBR, TECPR1, IER3, IGHV1-18, STAB1, IKBKE, RNPEPL1, RPLP1, SLC12A9, DDX39A, CXCL3, PDAP1, DUS3L, CCDC124,
PUF60, CXCL8, SLC15A3, SCAMP3, RNF126, SPATA2L, RANGAP1, IGHG2, GPR132, GPAA1, TEX29, XAGE1A, RILPL2, GRWD1, PAQR4, SHARPIN, INPP5E, IGLC3, DOHH, TSSC4, LIMK1, CCDC88B, DDA1, IGLV3-9, PKN1,
RPL28, ZNF428, MARK4, CTDP1, PGS1, RGS19, RPL41, C1orf35, MYH16, IGHJ4, TAF10, CCDC85B, TBKBP1, CAPN15, SLC75A1, RRS1, NAA80, C19orf53, BHLHE41, NOTCH1, TNFAIP2, CAPN10, RAVER1, AMPD3, ZNHIT2,
SLC8B1, METRNL, MVP, MVB12A, GNB2, VAX1, IGLV2-14, ESS2, SCRIB, PSMD4, NKX2-6, CRIP2, CRTC2, GRN, FBRSL1, MIB2, TIGD5, SPI1, KMT5C, KLHL21, MROH6, GPR84, ZNF787, PLOD3, SAMD10
